# maintenance of protein location in mitochondrion

Organism: Sus scrofa
Source: Gene Ontology annotations
Aspect: biological process
Evidence codes: IEA electronic annotation

Any process in which a protein is maintained in a specific location in a mitochondrion, and is prevented from moving elsewhere.

Genes annotated directly (3):
- HK2 (hexokinase 2): involved in, IEA
- PINK1 (PTEN induced kinase 1): involved in, IEA
- TSPO (translocator protein): involved in, IEA

Identifier: GO:0072656
Parent terms: is a maintenance of protein localization in organelle; part of protein localization to mitochondrion
